positive regulation of vitamin D receptor signaling pathway (GO:0070564)
Rattus norvegicus, miEAA, GO Annotations indirect mature

microRNAs (2):
rno-miR-27b-3p, rno-miR-27a-3p
